# virus receptor activity

Organism: Macaca mulatta
Source: Gene Ontology annotations
Aspect: molecular function
Evidence codes: IBA biological aspect of ancestor; IEA electronic annotation; ISS sequence or structural similarity

Combining with a virus component and mediating entry of the virus into the cell.

Genes annotated directly (4):
- A0A5F8A5R9: enables, IBA
- HYAL2 (hyaluronidase 2): enables, IEA; ISS
- LOC714190 (poliovirus receptor homolog): enables, IBA
- PVR (PVR cell adhesion molecule): enables, IBA

Genes annotated directly: enables, IEA (20):
VLDLR, CD81, CLEC4G, MYH10, TYRO3, SLAMF1, SLC20A2, SIVA1, CD209, ILF3, XPR1, DPP4, LRP4, GPR15, MYH9, AXL, DAG1, ACE2, SLC7A1, LRP1

Genes annotated directly: enables, IBA; IEA (5):
CD4, CLDN1, NECTIN1, CLDN6, CLEC5A

Shown not to apply (1):
- HYAL1 (hyaluronidase 1): enables, ISS

Identifier: GO:0001618
Synonyms: viral receptor activity
Parent terms: is a exogenous protein binding
